microRNA set: Neoplasms
Species: Homo sapiens
Database: miEAA, MNDR precursor

microRNAs (197):
hsa-let-7a-1, hsa-let-7a-2, hsa-let-7a-3, hsa-let-7b, hsa-let-7c, hsa-let-7d, hsa-let-7e, hsa-let-7f-1, hsa-let-7f-2, hsa-let-7g, hsa-let-7i, hsa-mir-1-1, hsa-mir-100, hsa-mir-101-1, hsa-mir-101-2, hsa-mir-103a-1, hsa-mir-103a-2, hsa-mir-106a, hsa-mir-106b, hsa-mir-107, hsa-mir-10a, hsa-mir-10b, hsa-mir-1180, hsa-mir-1184-1, hsa-mir-122,
hsa-mir-1224, hsa-mir-1228, hsa-mir-1236, hsa-mir-124-2, hsa-mir-124-3, hsa-mir-1247, hsa-mir-1248, hsa-mir-125a, hsa-mir-125b-1, hsa-mir-125b-2, hsa-mir-126, hsa-mir-127, hsa-mir-1287, hsa-mir-129-1, hsa-mir-130a, hsa-mir-132, hsa-mir-135a-1, hsa-mir-135a-2, hsa-mir-137, hsa-mir-138-1, hsa-mir-138-2, hsa-mir-140, hsa-mir-141, hsa-mir-142, hsa-mir-143,
hsa-mir-144, hsa-mir-145, hsa-mir-146a, hsa-mir-146b, hsa-mir-147a, hsa-mir-149, hsa-mir-150, hsa-mir-151a, hsa-mir-153-1, hsa-mir-153-2, hsa-mir-155, hsa-mir-15a, hsa-mir-15b, hsa-mir-16-1, hsa-mir-16-2, hsa-mir-17, hsa-mir-181a-1, hsa-mir-181a-2, hsa-mir-181b-1, hsa-mir-182, hsa-mir-183, hsa-mir-184, hsa-mir-185, hsa-mir-18a, hsa-mir-18b,
hsa-mir-190a, hsa-mir-191, hsa-mir-192, hsa-mir-193a, hsa-mir-193b, hsa-mir-195, hsa-mir-196a-2, hsa-mir-196b, hsa-mir-1972-1, hsa-mir-199a-1, hsa-mir-199a-2, hsa-mir-199b, hsa-mir-19a, hsa-mir-19b-1, hsa-mir-19b-2, hsa-mir-200a, hsa-mir-200b, hsa-mir-200c, hsa-mir-203a, hsa-mir-204, hsa-mir-205, hsa-mir-206, hsa-mir-20a, hsa-mir-20b, hsa-mir-21,
hsa-mir-210, hsa-mir-211, hsa-mir-214, hsa-mir-215, hsa-mir-216a, hsa-mir-218-1, hsa-mir-218-2, hsa-mir-22, hsa-mir-221, hsa-mir-222, hsa-mir-223, hsa-mir-224, hsa-mir-23a, hsa-mir-24-1, hsa-mir-24-2, hsa-mir-25, hsa-mir-26a-1, hsa-mir-27a, hsa-mir-28, hsa-mir-296, hsa-mir-29a, hsa-mir-29b-1, hsa-mir-29b-2, hsa-mir-29c, hsa-mir-302a,
hsa-mir-302b, hsa-mir-302c, hsa-mir-302d, hsa-mir-302e, hsa-mir-302f, hsa-mir-30a, hsa-mir-30c-1, hsa-mir-30c-2, hsa-mir-30d, hsa-mir-30e, hsa-mir-31, hsa-mir-320a, hsa-mir-335, hsa-mir-34a, hsa-mir-34b, hsa-mir-34c, hsa-mir-367, hsa-mir-370, hsa-mir-371a, hsa-mir-372, hsa-mir-373, hsa-mir-375, hsa-mir-378a, hsa-mir-381, hsa-mir-423,
hsa-mir-425, hsa-mir-429, hsa-mir-449a, hsa-mir-449b, hsa-mir-451a, hsa-mir-455, hsa-mir-4732, hsa-mir-483, hsa-mir-486-1, hsa-mir-495, hsa-mir-497, hsa-mir-498, hsa-mir-499a, hsa-mir-504, hsa-mir-507, hsa-mir-509-1, hsa-mir-511, hsa-mir-519c, hsa-mir-520b, hsa-mir-520c, hsa-mir-520h, hsa-mir-525, hsa-mir-532, hsa-mir-542, hsa-mir-545,
hsa-mir-589, hsa-mir-619, hsa-mir-627, hsa-mir-634, hsa-mir-638, hsa-mir-663a, hsa-mir-663b, hsa-mir-664a, hsa-mir-7-1, hsa-mir-7-2, hsa-mir-7-3, hsa-mir-769, hsa-mir-9-1, hsa-mir-9-2, hsa-mir-9-3, hsa-mir-92a-1, hsa-mir-92a-2, hsa-mir-93, hsa-mir-940, hsa-mir-96, hsa-mir-98, hsa-mir-99a
